childhood electroclinical syndrome
Drosophila melanogaster, Alliance of Genome Resources disease annotations

An electroclinical syndrome with onset in childhood between one and 12 years of age.

Identifier: DOID:0050704
Parent terms: is a absence epilepsy
Child terms with annotated genes: Lennox-Gastaut syndrome (2); childhood absence epilepsy (17); benign epilepsy with centrotemporal spikes (1)
Evidence codes: IEA electronic annotation

Associated genes (1):
- cac (cacophony): implicated via orthology, IEA based on Cacna1a (Mmu)

Further genes annotated to more specific terms (18):
sky, CG34384, Ih, Glut1, Gdh, KaiR1D, Grd, GluRIIE, GluRIID, CG11155, stg1, GluRIIB, clumsy, Lcch3, 5-HT7, Ca-alpha1T, Grik, CG8916
